# icosanoid metabolic process

Organism: Mus musculus
Source: Gene Ontology annotations
Aspect: biological process
Evidence codes: IEA electronic annotation; IMP mutant phenotype; ISO sequence orthology; ISS sequence or structural similarity

The chemical reactions and pathways involving icosanoids, any of a group of C20 polyunsaturated fatty acids.

Genes annotated directly (5):
- Alox5 (arachidonate 5-lipoxygenase): involved in, IEA
- Cyp2s1 (cytochrome P450, family 2, subfamily s, polypeptide 1): involved in, IEA; ISO
- Daglb (diacylglycerol lipase, beta): involved in, IMP PMID:23103940
- Ptgis (prostaglandin I2 (prostacyclin) synthase): involved in, ISS; IEA; ISO
- Tbxas1 (thromboxane A synthase 1, platelet): involved in, ISS; IEA; ISO

Genes annotated directly: involved in, ISO (9):
- Cyp2j11 (cytochrome P450, family 2, subfamily j, polypeptide 11)
- Cyp2j12 (cytochrome P450, family 2, subfamily j, polypeptide 12)
- Cyp2j13 (cytochrome P450, family 2, subfamily j, polypeptide 13)
- Cyp2j5 (cytochrome P450, family 2, subfamily j, polypeptide 5)
- Cyp2j6 (cytochrome P450, family 2, subfamily j, polypeptide 6)
- Cyp2j7 (cytochrome P450, family 2, subfamily j, polypeptide 7)
- Cyp2j8 (cytochrome P450, family 2, subfamily j, polypeptide 8)
- Cyp2j9 (cytochrome P450, family 2, subfamily j, polypeptide 9)
- Cyp4f14 (cytochrome P450, family 4, subfamily f, polypeptide 14)

Further genes annotated to more specific terms (132):
Abcc1, Abcc10, Acox1, Ahr, Akr1b1, Akr1b7, Akr1c12, Akr1c13, Akr1c14, Akr1c18, Akr1c19, Akr1c20, Akr1c21, Akr1c6, Akr1cl, Alox12, Alox12b, Alox12e, Alox15, Alox5ap, Alox8, Aloxe3, Atp6v1b1, Camp, Cd74,
Ces2a, Ces2b, Ces2c, Ces2e, Ces2f, Ces2g, Ces2h, Comt, Cthrc1, Cyp1a2, Cyp1b1, Cyp2a12, Cyp2a4, Cyp2a5, Cyp2b10, Cyp2b19, Cyp2b23, Cyp2b9, Cyp2c23, Cyp2c29, Cyp2c37, Cyp2c38, Cyp2c39, Cyp2c40, Cyp2c50,
Cyp2c54, Cyp2c55, Cyp2c65, Cyp2c66, Cyp2c67, Cyp2c68, Cyp2c69, Cyp2c70, Cyp2d10, Cyp2d11, Cyp2d22, Cyp2d26, Cyp2d34, Cyp2d9, Cyp2e1, Cyp2f2, Cyp2t4, Cyp2u1, Cyp4a10, Cyp4a12a, Cyp4a12b, Cyp4a14, Cyp4a29, Cyp4a30b, Cyp4a31,
Cyp4a32, Cyp4f13, Cyp4f15, Cyp4f18, Cyp4f40, Dagla, Dpep1, Dpep2, Ephx1, Fabp1, Fads1, Fcer1a, Ggt5, Gpx1, Gpx4, Gsta1, Gstm1, Gstp1, Gstp2, Gstp3, Hpgd, Hpgds, Ighe, Lta4h, Ltc4s,
Mgll, Mgst2, Mgst3, Mif, Ncf1, Pdpn, Pla2g10, Pla2g2f, Pla2g3, Pla2g4a, Pla2g4f, Pla2g5, Pnpla8, Prg3, Prxl2b, Ptgds, Ptges, Ptges2, Ptges3, Ptges3l, Ptgr1, Ptgr2, Ptgs1, Ptgs2, Sco1,
Scp2, Sigmar1, Sphk1, Syk, Tlr2, Tlr4, Tnfrsf1a

Identifier: GO:0006690
Synonyms: eicosanoid metabolic process; eicosanoid metabolism; icosanoid metabolism
Parent terms: is a carboxylic acid metabolic process
Child terms with annotated genes: leukotriene metabolic process (36); prostanoid metabolic process (55); arachidonate metabolic process (89); lipoxygenase pathway (11); icosanoid biosynthetic process (52)
